Polyuria
Homo sapiens, Rat Genome Database disease ontology annotations

Urination of a large volume of urine with an increase in urinary frequency, commonly seen in diabetes (DIABETES MELLITUS; DIABETES INSIPIDUS).

Identifier: DOID:9005274
Synonyms: Polyurias
Parent terms: is a Urination Disorders; is a Urological Manifestations
Evidence codes: EXP inferred from experiment; IAGP association of genotype and phenotype; ISO sequence orthology

Genes annotated directly (21):
- AVP (arginine vasopressin): EXP from CTD PMID:11012637; ISO PMID:10919858
- INSR (insulin receptor): IAGP from ClinVar PMID:25741868
- AQP2 (aquaporin 2): ISO PMID:10919858
- CLCNKB (chloride voltage-gated channel Kb): IAGP from ClinVar PMID:25741868
- UGT1A1 (UDP glucuronosyltransferase family 1 member A1): ISO PMID:20323028
- ABCC8 (ATP binding cassette subfamily C member 8): IAGP from ClinVar PMID:10204114
- SLC12A1 (solute carrier family 12 member 1): IAGP from ClinVar PMID:25741868
- CLCN5 (Cl-/H+ antiporter 5): IAGP from ClinVar
- PRKCA (protein kinase C alpha): EXP from CTD PMID:25006961
- ATP6V0A4 (ATPase H+ transporting V0 subunit a4): IAGP from ClinVar PMID:25741868
- HNF4A (hepatocyte nuclear factor 4 alpha): IAGP from ClinVar PMID:10768098
- OXT (oxytocin/neurophysin I prepropeptide): EXP from CTD PMID:20649851
- KCNQ4 (potassium voltage-gated channel subfamily Q member 4): IAGP from ClinVar PMID:25741868
- CYP11B2 (cytochrome P450 family 11 subfamily B member 2): IAGP from ClinVar PMID:15240589
- SETD5 (SET domain containing 5): IAGP from ClinVar PMID:28492532
- LEP (leptin): EXP from CTD PMID:25086370
- WFS1 (wolframin ER transmembrane glycoprotein): IAGP from ClinVar PMID:19042979
- AVPR2 (arginine vasopressin receptor 2): IAGP from ClinVar PMID:10770218; IAGP from ClinVar PMID:1303257
- PTGES (prostaglandin E synthase): EXP from CTD PMID:19692487
- PDX1 (pancreatic and duodenal homeobox 1): IAGP from ClinVar PMID:25741868
- LEPR (leptin receptor): EXP from CTD PMID:30689163
